Transcription factor: SOX13 (SRY-box transcription factor 13)
Species: Homo sapiens
Database: ChEA3 tissue library, liver
Content: genes co-expressed with the factor in samples of this tissue

Co-expressed genes (300):
PYGO2 CLK2 FBXW4 LRRC45 PATZ1 PLEKHA6 ZNF444 ARHGEF11 FGFR4 TUBA5P LY6H CRTC1 PPP2R3B HDAC10 NR2F6 SIX5 CPSF1 PCED1A BGLAP PTPN23 TMEM81 FLVCR1 PPP6R2 CTDSP1 PLXNB1
FOXP4 RP11-357E16.1 MAP2K7 GGA1 BCAM MBD6 IGSF8 UCKL1 MAP3K11 RING1 TMEM94 SMO GSX1 OLIG3 GIGYF1 SACK1H PTOV1 LTBP3 ZNF512B BCL9 SH2B1 ZNF219 LZTR1 APH1A TNRC18
SLC19A1 BTBD2 ZNF362 TSC2 TJAP1 SMYD2 METTL25B PLA2G6 ZBTB7B POLRMT ANKRD23 PPIL2 TSNARE1 ZNF358 MBD3 ZNF76 LMF2 FAM222A FIZ1 SCRIB RSPO4 GATD1 KRTAP10-4 KRT43P PHLDB3
DENND4B SLC12A9 ZFTRAF1 WASH7P FOXS1 WASH3P SLC38A10 COL18A1 ZMIZ2 ANO8 CNOT3 SMG5 UBQLN4 CCDC154 TUBGCP6 CERS4 WASH2P TAB1 DEFA5 MARK4 CC2D1A SETDB1 LINGO1 EPN1 SCAP
ERBB3 GPS1 BICRA TMEM9 AC008171.1 LRP3 FGFR3 GOLGA2P5 SAMD1 CAMSAP3 QRICH2 CRTC2 IGF2 DHX34 NISCH VAV2 EHMT2 AKT2 SRRT CAPN15 RBM10 SEMA4G ZNF517 PPP1R37 ZNF687
RPL28 GTPBP6 FAAP100 PACS2 IRF2BP1 PARP10 ALG12 BRD4 ZNF784 SH3BP5L CROCC NPEPL1 DMAP1 CXXC1 PPP1R12C AP2A2 ZNF787 IGDCC3 RNPEPL1 SLC2A4RG RTKN SEMA5B RTEL1 CDAN1 OGFR
NECAB3 ENTREP3 PTP4A3 TMEM183A C1orf35 GLMP TYSND1 ZNF579 ZNF282 ZNF385A SEZ6L INO80B E4F1 MIB2 BAG6 ATP13A1 SUGP1 RP11-377K22.2 GPAA1 TLE5 UNK SOBP TELO2 PABPN1 MAU2
CCHCR1 LSM14B PCNPP4 DRD5 UCN3 TOP1MT MTND4LP3 INTS11 COL27A1 TNP1 FASTK MYH14 OBSL1 ADCY6 ASB16 MEN1 ABCD1 TOR3A CHST13 BRAT1 RP11-514P8.6 TCF7L1 ASPSCR1 RNF31 RP11-715G15.2
WIZ MGRN1 NFKBIL1 RP11-649E7.8 TMEM74B PIK3C2B APOE DDX11 SHARPIN SLC27A3 CC2D1B EMC10 CEBPA CICP5 STARD3 SYMPK FASN PRPF40B RNF208 CENPB RERE ATF6B CCDC97 ATAT1 CPT1B
TRIM60P19 GSDMD INO80E RETREG2 PCSK1N ERP29P1 USF2 ZC3H11A TBCD OR5B12 GRINA ARPIN PIDD1 RP11-136I13.2 ASLP1 CEP131 BRF1 SCAMP5 EIF3KP3 FGF3 TTLL3 MRPS21P2 SLC26A11 FBRSL1 CLASRP
U2AF2 PRCC PRR14 LEMD2 CTBP1 RP11-332E4.1 XAB2 FRS3 MOV10 WDR6 SOWAHA RASSF4 RAC3 LRP5 GAK CAPN10 KRABD3 TMEM8B SREBF2 SOX12 MZF1 SH3GL1P3 SETD1A CLDN15 AMDHD2
ZNF865 TIGD5 RP11-234P3.4 TMEM259 PABPC1L RP11-348H3.4 IQSEC1 ZNF768 AKAP8L KAT2A ZNF513 CARD10 POLM IPO9 CNNM3 ANKS3 PMF1 DUS1L VTN GLI4 TBC1D17 ADCK5 MVB12B AC139085.2 C2orf72
